# NAP1L4

Organism: Homo sapiens
Source: Harmonizome dataset Pathway Commons Protein-Protein Interactions
Set type: interacting protein
Association: protein-protein associations from low-throughput or high-throughput protein-protein interaction data
Measurement: association by data aggregation

nucleosome assembly protein 1-like 4. This gene encodes a member of the nucleosome assembly protein (NAP) family which can interact with both core and linker histones. It can shuttle between the cytoplasm and nucleus, suggesting a role as a histone chaperone. This gene is one of several located near the imprinted gene domain of 11p15.5, an important tumor-suppressor gene region. Alterations in this region have been associated with the Beckwith-Wiedemann syndrome, Wilms tumor, rhabdomyosarcoma, adrenocortical carcinoma, and lung, ovarian, and breast cancer. [provided by RefSeq, Jul 2008] (NCBI Entrez Gene Database, 4676)

Genes (648):
AAK1, AAMP, ACAT1, ACIN1, ACTA2, ACTB, ACTBL2, ACTG1, ACTN1, ACTR1A, ADD1, AFF1, AFF2, AFF4, AGL, AGO1, AGO2, AHCY, AHCYL1, AHSA1, AKR7A2, ALB, ALDH3A2, ALDOA, ALYREF,
ANK2, ANKFY1, ANXA1, ANXA11, ANXA4, ANXA6, ANXA7, AP1B1, AP2A2, AP3S1, APOL2, ARF1, ARF3, ARF4, ARG1, ARPC3, ATG16L1, ATG3, ATG4B, ATG7, ATP5F1A, ATP5F1B, ATP6V1G2, AZGP1, BCL2L2-PABPN1,
BZW1, C18orf32, C1QBP, CACYBP, CAD, CALR, CAND1, CANX, CAPZA1, CAPZB, CARM1, CBR1, CBX3, CCNT1, CCT2, CCT3, CCT4, CCT5, CCT6A, CCT7, CCT8, CD9, CDC37, CDC42, CDC42BPB,
CDC5L, CDK9, CDSN, CENPF, CEP250, CEP78, CFL1, CHTOP, CKAP4, CKB, CLINT1, CLTC, CLTCL1, COPB1, COPG2, COPZ1, CPSF6, CSE1L, CSNK2A1, CSNK2A2, CST4, CSTA, CTPS1, CTSA, CUL1,
CUL3, CUL5, DAP3, DAZAP1, DCAF1, DDX1, DDX17, DDX21, DDX24, DDX3X, DDX5, DFFA, DGAT2L7P, DHX15, DHX30, DHX36, DHX9, DLST, DNAJA1, DNAJC10, DNM2, DOCK1, DOCK5, DOK1, DOK7,
DPF2, DSG1, DSG4, DSP, DUT, DYNC1LI1, E2F1, EBNA1BP2, EEF1A1, EEF1A2, EEF1B2, EEF1D, EEF1G, EEF2, EFTUD2, EIF2AK2, EIF3A, EIF3C, EIF3E, EIF4A1, EIF5B, ELAVL1, ENO1, ENO2, EP300,
EPB41, EPB41L2, EPRS1, EWSR1, EXOSC3, EZR, FASN, FAU, FKBP4, FLG2, FLNA, FLNB, FLNC, FTO, FTSJ3, FUS, G3BP1, G3BP2, GABARAP, GABARAPL2, GANAB, GAPDH, GARS1, GBE1, GDI2,
GET3, GFAP, GFM1, GM2A, GPC6, GPI, GRWD1, GSTP1, GTF3C3, GTPBP4, GUCY2F, H1-1, H1-10, H1-2, H1-4, H2AC12, H2AC13, H2AC14, H2AC19, H2AC20, H2AC25, H2AC4, H2AC6, H2AC7, H2AJ,
H2BC13, H2BC21, H3-4, H3C15, H4C6, HACD3, HADHA, HADHB, HAX1, HLA-A, HNRNPA0, HNRNPA1, HNRNPA1L2, HNRNPA2B1, HNRNPA3, HNRNPAB, HNRNPC, HNRNPD, HNRNPDL, HNRNPF, HNRNPH1, HNRNPH2, HNRNPH3, HNRNPK, HNRNPL,
HNRNPM, HNRNPR, HNRNPU, HNRNPUL1, HSD17B10, HSP90AA1, HSP90AA2P, HSP90AB1, HSP90B1, HSPA1B, HSPA1L, HSPA4, HSPA4L, HSPA5, HSPA6, HSPA7, HSPA8, HSPA9, HSPB1, HSPD1, HSPE1, HSPH1, HYOU1, IGF2BP1, IGF2BP2,
IGF2BP3, ILF2, ILF3, IMPDH2, IPO5, IPO7, IQGAP1, IQGAP2, IRGQ, JUP, KARS1, KEAP1, KHSRP, KIF5A, KIF5B, KPNB1, KRT1, KRT10, KRT13, KRT14, KRT16, KRT2, KRT24, KRT3, KRT31,
KRT33B, KRT35, KRT5, KRT6A, KRT6B, KRT6C, KRT71, KRT75, KRT76, KRT77, KRT78, KRT80, KRT82, KRT85, KRT9, KYAT3, L1RE1, LANCL1, LARP1, LARP7, LDHA, LDHB, LGALS3BP, LIMS1, LIN7A,
LMNA, LMNB1, LRRC15, LRRK2, LUC7L2, LYAR, MAGED2, MAP1B, MAPK13, MARCKS, MARS1, MATR3, MCCC2, MDH2, MDM2, MEPCE, MIF, MKI67, MOV10, MPP2, MSN, MTPN, MX1, MYBBP1A, MYH14,
MYH9, MYL12A, MYL12B, MYL6, MYL6B, MYO1D, NAP1L1, NASP, NBR1, NCBP1, NEDD4, NEK9, NFKB1, NIPSNAP1, NIPSNAP2, NOC3L, NOM1, NONO, NOP2, NPM1, NPM3, NRF1, NSUN2, NUCLEOLIN, NUDC,
NUDT1, NUDT21, NUMA1, NUP153, NUP210, NUP50, NUP62, NUP88, P4HB, PABPC1, PABPC4, PABPN1, PACS1, PAICS, PAIP2, PARP1, PCMT1, PCNA, PDCD6, PDIA3, PDIA6, PDXK, PEBP1, PES1, PFKL,
PFKM, PFKP, PFN1, PFN2, PGAM1, PGK1, PHACTR4, PHB1, PHB2, PHGDH, PIP, PITPNB, PKM, PKP1, PLA2G4A, PLOD1, PLOD3, PLRG1, PLS3, PML, POLR2E, PPA1, PPIA, PPP1CC, PPP2R1A,
PPP3CB, PRDX1, PRDX2, PRDX3, PRDX4, PRDX6, PRKCI, PRKD1, PRKDC, PRMT1, PRPF19, PRPF38B, PRPF6, PRPH, PSPC1, PTBP1, PUF60, PURA, PURB, PWP1, PYGL, RAB11A, RAB11FIP5, RAB1A, RAB5A,
RAB5B, RAB5C, RAB7A, RAB8A, RAC1, RAC2, RACK1, RAE1, RAN, RANBP1, RANBP2, RANBP6, RBBP4, RBBP6, RBBP7, RBM28, RBM34, RBM39, RBM4B, RBMXL2, RCBTB1, RCN2, RFC1, RFC2, RFC4,
RHOC, RIF1, RO60, RPL10, RPL10A, RPL10L, RPL11, RPL12, RPL13, RPL13A, RPL14, RPL15, RPL18, RPL19, RPL21, RPL22, RPL23, RPL23A, RPL24, RPL27, RPL28, RPL3, RPL30, RPL31, RPL34,
RPL35A, RPL36, RPL4, RPL5, RPL6, RPL7, RPL7A, RPL8, RPLP0, RPLP1, RPLP2, RPS10, RPS11, RPS13, RPS14, RPS15A, RPS16, RPS17, RPS18, RPS19, RPS2, RPS20, RPS23, RPS24, RPS25,
RPS3, RPS4X, RPS5, RPS6, RPS7, RPS8, RPS9, RPTN, RRP1, RSL1D1, RTCB, RTRAF, RUVBL2, S100A9, SAFB, SAFB2, SAR1B, SDHA, SEC23A, SEC23B, SEC24C, SEPTIN11, SEPTIN2, SEPTIN7, SEPTIN9,
SERBP1, SERPINB3, SERPINH1, SF3B4, SFPQ, SLC25A3, SLC25A5, SLK, SMARCA4, SMARCB1, SMARCC1, SMARCC2, SMC1A, SNRNP200, SNRNP27, SNRNP70, SNRPA, SNRPB, SNRPC, SNRPD1, SNRPD2, SNRPD3, SNRPE, SNRPF, SNRPG,
SNX2, SORBS1, SOX2, SPTAN1, SPTBN1, SQSTM1, SRP14, SRP68, SRP72, SRSF1, SRSF10, SRSF11, SRSF2, SRSF3, SRSF4, SRSF5, SRSF7, SSB, SSBP1, SSR4, SSRP1, STBD1, STIP1, STRAP, STRBP,
STX7, SYNCRIP, TAF1, TAF15, TAGLN2, TARDBP, TBC1D2B, TCP1, TFG, TGM1, TGM3, THOC6, TIA1, TIAL1, TIMM13, TMC1, TMEM160, TMPO, TNRC6B, TOMM40, TOP1, TP53BP1, TPR, TRA2A, TRAP1,
TRIM21, TRIM28, TRIM45, TSLIG3A, TSR2, TTBK2, TUBA1C, TUBA4A, TUBB, TUBB1, TUBB4B, TUFM, TUT4, TXN, U2AF1, U2AF2, UBA1, UBA5, UBA52, UBC, UBR5, UNC80, VIM, VPS4B, VSIG8,
VSNL1, VTA1, WASF2, WBP2, WDR5, WDR62, WDR77, XRCC5, XRCC6, XRN2, YAE1, YBX1, YBX3, YME1L1, YWHAB, YWHAE, YWHAG, YWHAH, YWHAQ, YWHAZ, ZCCHC3, ZNF638, ZRANB2

Link: http://www.ncbi.nlm.nih.gov/gene/4676
